Increased Lung Weight MP:0005630
Mus musculus, Enrichr library MGI Mammalian Phenotype Level 4 2024

Set type: genes associated with a phenotype
Resource: http://www.informatics.jax.org/

Genes (30):
- Ace2 (angiotensin converting enzyme 2)
- Adgrf5 (adhesion G protein-coupled receptor F5)
- Apbb2 (amyloid beta precursor protein binding family B member 2)
- Cldn18 (claudin 18)
- Csrp3 (cysteine and glycine-rich protein 3)
- Dusp14 (dual specificity phosphatase 14)
- Fbxw5 (F-box and WD-40 domain protein 5)
- Gpc3 (glypican 3)
- Gpi1 (glucose-6-phosphate isomerase 1)
- Grb10 (growth factor receptor bound protein 10)
- Hey2 (hairy/enhancer-of-split related with YRPW motif 2)
- Hspb8 (heat shock protein family B (small) member 8)
- Ids (iduronate 2-sulfatase)
- Kcnd1 (potassium voltage-gated channel, Shal-related family, member 1)
- Klf3 (Kruppel-like transcription factor 3 (basic))
- Ldha (lactate dehydrogenase A)
- Myzap (myocardial zonula adherens protein)
- Nek6 (NIMA (never in mitosis gene a)-related expressed kinase 6)
- Nfe2l2 (nuclear factor, erythroid derived 2, like 2)
- Npc1 (NPC intracellular cholesterol transporter 1)
- Npc2 (NPC intracellular cholesterol transporter 2)
- Nr3c1 (nuclear receptor subfamily 3, group C, member 1)
- Pik3cb (phosphatidylinositol-4,5-bisphosphate 3-kinase catalytic subunit beta)
- Ppargc1a (peroxisome proliferative activated receptor, gamma, coactivator 1 alpha)
- Ptger4 (prostaglandin E receptor 4 (subtype EP4))
- Rap1gds1 (RAP1, GTP-GDP dissociation stimulator 1)
- Scn5a (sodium channel, voltage-gated, type V, alpha)
- Spp1 (secreted phosphoprotein 1)
- Siglec1 (sialic acid binding Ig-like lectin 1, sialoadhesin)
- Thbd (thrombomodulin)
